AMBP
Homo sapiens, Harmonizome dataset Pathway Commons Protein-Protein Interactions

alpha-1-microglobulin/bikunin precursor. This gene encodes a complex glycoprotein secreted in plasma. The precursor is proteolytically processed into distinct functioning proteins: alpha-1-microglobulin, which belongs to the superfamily of lipocalin transport proteins and may play a role in the regulation of inflammatory processes, and bikunin, which is a urinary trypsin inhibitor belonging to the superfamily of Kunitz-type protease inhibitors and plays an important role in many physiological and pathological processes. This gene is located on chromosome 9 in a cluster of lipocalin genes. [provided by RefSeq, Jul 2008] (NCBI Entrez Gene Database, 259)

Link: http://www.ncbi.nlm.nih.gov/gene/259
Set type: interacting protein
Association: protein-protein associations from low-throughput or high-throughput protein-protein interaction data
Measurement: association by data aggregation

Genes (70):
- C4BPB (complement component 4 binding protein beta)
- APOC1 (apolipoprotein C1)
- HRG (histidine rich glycoprotein)
- SAA2 (serum amyloid A2)
- PIK3R3 (phosphoinositide-3-kinase regulatory subunit 3)
- ONECUT1 (one cut homeobox 1)
- COL6A6 (collagen type VI alpha 6 chain)
- FGA (fibrinogen alpha chain)
- PIK3CA (phosphatidylinositol-4,5-bisphosphate 3-kinase catalytic subunit alpha)
- KIAA0753 (KIAA0753)
- GRB2 (growth factor receptor bound protein 2)
- CP (ceruloplasmin)
- CFH (complement factor H)
- APOM (apolipoprotein M)
- SAA4 (serum amyloid A4, constitutive)
- TRIM33 (tripartite motif containing 33)
- C3 (complement C3)
- CFB (complement factor B)
- SERPIND1 (serpin family D member 1)
- ITIH4 (inter-alpha-trypsin inhibitor heavy chain 4)
- AHSG (alpha 2-HS glycoprotein)
- A2M (alpha-2-macroglobulin)
- APOC3 (apolipoprotein C3)
- LBP (lipopolysaccharide binding protein)
- C1S (complement C1s)
- SPTLC2 (serine palmitoyltransferase long chain base subunit 2)
- C6 (complement C6)
- APOA4 (apolipoprotein A4)
- GC (GC vitamin D binding protein)
- C4BPA (complement component 4 binding protein alpha)
- ALB (albumin)
- SERPINA1 (serpin family A member 1)
- SHBG (sex hormone binding globulin)
- EPYC (epiphycan)
- DAAM1 (dishevelled associated activator of morphogenesis 1)
- KIRREL1 (kirre like nephrin family adhesion molecule 1)
- APOE (apolipoprotein E)
- APOA1 (apolipoprotein A1)
- ASPM (assembly factor for spindle microtubules)
- CLU (clusterin)
- CTSB (cathepsin B)
- PLG (plasminogen)
- ITIH1 (inter-alpha-trypsin inhibitor heavy chain 1)
- A1BG (alpha-1-B glycoprotein)
- TTR (transthyretin)
- F2 (coagulation factor II, thrombin)
- CD79A (CD79a molecule)
- STAT3 (signal transducer and activator of transcription 3)
- OPTN (optineurin)
- PON1 (paraoxonase 1)
- VTN (vitronectin)
- C4A (complement C4A (Chido/Rodgers blood group))
- VWF (von Willebrand factor)
- PROS1 (protein S)
- APOC2 (apolipoprotein C2)
- ENO1 (enolase 1)
- FGB (fibrinogen beta chain)
- IGHG2 (immunoglobulin heavy constant gamma 2 (G2m marker))
- C9 (complement C9)
- COX8A (cytochrome c oxidase subunit 8A)
- CD5L (CD5 molecule like)
- APOA2 (apolipoprotein A2)
- LUM (lumican)
- ITIH2 (inter-alpha-trypsin inhibitor heavy chain 2)
- C1R (complement C1r)
- FN1 (fibronectin 1)
- HNF4A (hepatocyte nuclear factor 4 alpha)
- KNG1 (kininogen 1)
- FGG (fibrinogen gamma chain)
- HNF1A (HNF1 homeobox A)
